hereditary nonpolyposis colon cancer
Homo sapiens, GenCC gene-disease validity submissions

Identifier: MONDO:0018630

Genes (10):
- ATM (ATM serine/threonine kinase): limited (autosomal dominant, Ambry Genetics)
- CDKN1B (cyclin dependent kinase inhibitor 1B): limited (unknown, ClinGen)
- CHEK2 (checkpoint kinase 2): limited (unknown, ClinGen)
- EPHX1 (epoxide hydrolase 1): limited (unknown, ClinGen)
- FAN1 (FANCD2 and FANCI associated nuclease 1): limited (unknown, ClinGen)
- NFKBIZ (NFKB inhibitor zeta): limited (unknown, ClinGen)
- PTPRJ (protein tyrosine phosphatase receptor type J): limited (autosomal dominant, ClinGen) PMID:28316102
- RPS20 (ribosomal protein S20): limited (autosomal dominant, Ambry Genetics)
- SMARCA4 (SWI/SNF related BAF chromatin remodeling complex subunit ATPase 4): limited (unknown, ClinGen)
- XRCC4 (X-ray repair cross complementing 4): limited (unknown, ClinGen)

Shown not to apply (2):
- BLM (BLM RecQ like helicase): disputed evidence (autosomal dominant, Ambry Genetics)
- CTNNA1 (catenin alpha 1): no known disease relationship (unknown, ClinGen)
